# positive regulation of granulocyte differentiation

Organism: Homo sapiens
Source: Gene Ontology annotations
Aspect: biological process
Evidence codes: IBA biological aspect of ancestor; IDA direct assay; IEA electronic annotation; IMP mutant phenotype; ISS sequence or structural similarity

Any process that activates or increases the frequency, rate or extent of granulocyte differentiation.

Genes annotated directly (7):
- MIR486-1 (microRNA 486-1): involved in, IMP PMID:25857263
- HCLS1 (hematopoietic cell-specific Lyn substrate 1): involved in, IMP PMID:23001182; IEA
- LEF1 (lymphoid enhancer binding factor 1): involved in, IDA PMID:19620402; IMP PMID:23001182
- HAX1 (HCLS1 associated protein X-1): involved in, IMP PMID:23001182
- TESC (tescalcin): involved in, IDA PMID:20060826; IBA
- RUNX1 (RUNX family transcription factor 1): involved in, IMP PMID:9199349
- EVI2B (ecotropic viral integration site 2B): involved in, IMP PMID:28186500; ISS; IEA

Further genes annotated to more specific terms (2):
- TRIB1 (tribbles pseudokinase 1)
- IL5 (interleukin 5)

Identifier: GO:0030854
Synonyms: up regulation of granulocyte differentiation; up-regulation of granulocyte differentiation; upregulation of granulocyte differentiation
Parent terms: is a positive regulation of myeloid leukocyte differentiation; is a regulation of granulocyte differentiation
Regulates: positively regulates granulocyte differentiation
Child terms with annotated genes: positive regulation of eosinophil differentiation (2); positive regulation of neutrophil differentiation (1)
